# PIM2 (Pim-2 proto-oncogene, serine/threonine kinase)

Organism: Homo sapiens
Source: KEA3, PhosphoNetworks.rawKSI library
Content: substrates found on protein microarrays (PhosphoNetworks)

Substrates (173):
ABI2, ACTL6B, ADAP2, AGFG2, AGO3, ANKS1A, ARID3B, ASAP2, ASAP3, ATF2, ATP5IF1, ATP5MG, BCKDK, BFAR, BMX, CAND1, CAT, CBFA2T2, CBFA2T3, CBY2, CCDC40, CCDC97, CCM2, CDKL3, CHD4,
CLASRP, CLK1, CPSF3, CREB3L1, CRIP2, CRK, CSDC2, CSRP3, CSTF2T, CUX1, DDX39A, DDX50, DGCR8, DLX5, DNASE1L3, ECI2, EIF2S3, EIF4A2, EIF4B, EIF4ENIF1, EIF4H, ELMOD3, FAM110D, FAM131A, FGR,
FIP1L1, FOXN3, GADD45A, GPBP1L1, HAGH, HAX1, HCLS1, HIRIP3, HLCS, IKZF1, KCNIP1, KCNIP2, KHDC4, KHNYN, KYAT3, LARP1, LARP1B, LARP4, LAS1L, LHX6, LIG1, LINC00471, LUZP1, LZTFL1, MAGEA4,
MAGEB1, MAPK8, MAS1, MEST, METTL3, MKNK2, MRPL10, MSH2, NAB2, NAP1L1, NDUFA10, NFS1, NIPBL, NMRAL1, NOC2L, NOL3, NPM2, NR2E3, NR4A2, ODC1, ONECUT2, PAXBP1, PCM1, PDLIM4, PELI1,
PHAX, PHF1, PLK4, POLD2, POLR1D, POLR1E, POP7, PPP2R5D, PRDM10, PRDX5, PRKCD, PSMA8, PUM1, R3HDM2, RBM12, RBM17, RBPMS, RNF213, RPS6KA2, RUNX1T1, RXRA, RXRG, SARS1, SAXO6, SEBOX,
SFMBT1, SFT2D1, SIRT6, SOD2, SOX5, SP100, SRPK1, SRSF4, SSBP3, SSBP4, STK16, STUB1, SUFU, TBC1D22A, TCEAL6, THAP5, TLE3, TLR8, TOE1, TOMM34, TRIM24, TRIM28, TRIP13, TSC22D4, ULK2,
URI1, USE1, UTP11, XRCC4, ZBTB6, ZC3H11A, ZCCHC8, ZFP42, ZFP69B, ZHX1, ZKSCAN8P1, ZNF334, ZNF34, ZNF396, ZNF398, ZNF410, ZNF560, ZNF566, ZNF610, ZNF81, ZNF839, ZRANB2, ZYX
